Organism: Homo sapiens
Source: Rat Genome Database disease ontology annotations
Evidence codes: IAGP association of genotype and phenotype

Genes annotated directly (2):
- WDR26 (WD repeat domain 26): IAGP from ClinVar; IAGP from OMIM; IAGP from ClinVar PMID:25741868; 1 more
- WDR62 (WD repeat domain 62): IAGP from ClinVar PMID:25741868

Disease: Skraban-Deardorff Syndrome
A syndromic neurodevelopmental disorder characterized by delayed psychomotor development with variable intellectual disability, early-onset seizures, and characteristic dysmorphic facial features comprising coarse facies with a prominent maxilla and upper lip revealing the upper gingiva, widely-spaced teeth, and a broad nasal tip. (OMIM)
Identifier: DOID:9006821
Synonyms: INTELLECTUAL DISABILITY WITH SEIZURES, ABNORMAL GAIT, AND DISTINCTIVE FACIAL FEATURES; SKDEAS; WDR26-RELATED CONDITION; WDR26-RELATED DISORDERS
Parent terms: is a syndrome; is a Neurodevelopmental Disorders
